MPO Gene-Phenotype Associations
Organism: Mus musculus (genes given as human orthologs)
Source: Harmonizome
observed phenotypes of transgenic mice collected from mouse phenotyping studies

INSM1, PDX1 (increased pp cell number; increased number of the polygonal pancreatic polypeptide producing cells in the islets of Langerhans in the pancreas (Mammalian Phenotype Ontology, MP_0009185))
ABCB1, SLC1A3 (increased susceptibility to ototoxicity-induced hearing loss; greater than normal reduction in hearing sensitivity following exposure to an ototoxic compound, such as aminoglycoside-induced hearing loss mediated via a glutamate excitotoxic process (Mammalian Phenotype Ontology, MP_0004611))
CD44, HDC, NDST2, PTGDR, PTGDS (decreased mast cell histamine storage; reduced amounts of histamine stored in mast cells (Mammalian Phenotype Ontology, MP_0000362))
C3, FCER1G, FCGR1A, FCGR2A (decreased susceptibility to autoimmune hemolytic anemia; reduced likelihood that an organism will develop an abnormality of the immune system that destroys red blood cells (hemolysis) prematurely (Mammalian Phenotype Ontology, MP_0004828))
ALX4, CTSV, ERCC2, GATA3, KRT71 (focal dorsal hair loss; focal hair loss on the dorsal area of a rodent resulting in dorsal skin visible in a patch where hair loss occurs (Mammalian Phenotype Ontology, MP_0010202))
ATP2A2, ATP2C1, KIT (increased esophageal papilloma incidence; higher than normal incidence of a benign epithelial tumor consisting of villous or arborescent outgrowths of fibrovascular stroma of the esophagus (Mammalian Phenotype Ontology, MP_0003277))
IQGAP1, NEUROG3, SMAD4 (disorganized stomach mucosa; derangement of the pattern of the mucous layer of the stomach wall (Mammalian Phenotype Ontology, MP_0005210))
CDKN1A, COPS6 (decreased incidence of tumors by ionizing radiation induction; lower than normal frequency of tumor incidence induced by radiation in which the individual particle or photon carries sufficient energy to completely remove an electron from its orbit; common types of this radiation include gamma-rays and X-rays (Mammalian Phenotype Ontology, MP_0004503))
GARS1, H6PD, MTM1, SELENON (decreased tibialis anterior weight; redcution in the weight of the muscle of the shin that is responsible for dorsiflexion and inversion of the foot (Mammalian Phenotype Ontology, MP_0009428))
SLC40A1 (abnormal pancreas iron level; anomaly in the amount of iron present in the liver tissue (Mammalian Phenotype Ontology, MP_0013301))
CASR, SLC34A2 (decreased urine phosphate level)
HESX1, NKX2-1, NOG, SOX3 (abnormal pituitary infundibular stalk morphology; any structural anomaly of the apical portion of the tubular structure extending from the hypothalamus to the posterior lobe of the pituitary gland (Mammalian Phenotype Ontology, MP_0009463))
PER2, TP53 (decreased hematopoietic stem cell proliferation; reduction in the expansion rate of a hematopoietic stem cell population by cell division (Mammalian Phenotype Ontology, MP_0011903))
ATP7A, PRNP (decreased susceptibility to prion infection; reduced likelihood that an organism will develop ill effects from the small proteinaceous infectious particles which are resistant to inactivation by procedures that modify nucleic acids and which contain an abnormal isoform of a cellular protein that is a major and necessary component (Mammalian Phenotype Ontology, MP_0005363))
SLX4, XPNPEP1 (increased caudal vertebrae number; increased number of the bony segments of the coccyx or tail (Mammalian Phenotype Ontology, MP_0010102))
ECE1, GCM2, HOXA1, PHC1 (small parathyroid gland; decreased size of the two small, paired endocrine glands, usually found embedded in the connective tissue capsule on the posterior surface of the thyroid gland; they secrete parathyroid hormone (PTH) that regulates calcium and phosphorous metabolism (Mammalian Phenotype Ontology, MP_0003113))
FOXB1 (abnormal mammillary body morphology; any structural anomaly of the protrusion at the posterior end of the hypothalamus that contains hypothalamic nuclei (Mammalian Phenotype Ontology, MP_0004162))
RHCG (decreased urine ammonia level; a reduced amount of ammonia in the urine compared to the normal state (Mammalian Phenotype Ontology, MP_0011736))
SIM1 (absent magnocellular neurosecretory cells; absence of the cells residing mainly in the hypothalamic supraoptic and paraventricular nuclei and in a number of smaller accessory cell groups between these two nuclei, and secrete the hormones oxytocin and vasopressin (Mammalian Phenotype Ontology, MP_0009468))
OTX2, WNT1 (absent metencephalon; absence of the anterior part of the developing vertebrate hindbrain or the corresponding part of the adult brain normally composed of the cerebellum and the pons Varolii (Mammalian Phenotype Ontology, MP_0012516))
FOXF1, FURIN, RUNX1T1 (absent midgut; absence of the portion of the embryonic gut between the foregut and the hindgut (Mammalian Phenotype Ontology, MP_0009706))
BHLHE22, DCC, NTN1, UNC5C (abnormal medulla oblongata anterior median fissure morphology; any structural anomaly of the longitudinal groove in the midline of the anterior aspect of the medulla oblongata (Mammalian Phenotype Ontology, MP_0009680))
ATAD1, GRIA2, SYNGAP1 (enhanced ampa-mediated synaptic currents; increase in the measured amplitude, current density or duration of response to stimulation of AMPA receptors (Mammalian Phenotype Ontology, MP_0011002))
ATP7A, EDN2, FBN1, FUT8 (increased total lung capacity; greater volume of air contained in the lungs at the end of maximal inspiration (Mammalian Phenotype Ontology, MP_0010937))
ARCN1 (abnormal cerebellum vermis lobule x morphology)
SGCA (increased soleus weight; increase in the weight of the superficial flat broad muscle of the calf that is responsible for plantar flexion of the foot (Mammalian Phenotype Ontology, MP_0009425))
KCNH2, PHC1 (abnormal bulbus cordis morphology; any structural anomaly of a transient fetal dilation of the distal (or cranial) heart tube located where the arterial trunk joins the ventral roots of the aortic arches (Mammalian Phenotype Ontology, MP_0010568))
FOXJ1 (absent respiratory motile cilia; absence of the multiple epithelial tiny, motile hair-like projections, which have a variable arrangement of axonemal microtubules, contains molecular motors, and beat with a characteristic whip-like pattern that promote transport of fluids and other cells across the epithelium of the respiratory tract (Mammalian Phenotype Ontology, MP_0011054))
KCNMA1 (abnormal cochlear nerve fiber response; anomaly in the electrophysiological recordings from a single or several auditory nerve fiber(s) (Mammalian Phenotype Ontology, MP_0006324))
BCL10, FBLN1, HOXA1, LUZP1, VAC14 (increased hindbrain apoptosis; increase in the number of cells of the hindbrain undergoing programmed cell death (Mammalian Phenotype Ontology, MP_0012261))
